phosphoribosylaminoimidazole carboxylase activity
Mus musculus, Gene Ontology annotations

Catalysis of the reaction: 5-amino-1-(5-phospho-D-ribosyl)imidazole-4-carboxylate + 2 H+ = 5-amino-1-(5-phospho-D-ribosyl)imidazole + CO2.

Identifier: GO:0004638
Parent terms: is a carboxy-lyase activity
Aspect: molecular function
Evidence codes: IEA electronic annotation; ISO sequence orthology; ISS sequence or structural similarity

Genes annotated directly (1):
- Paics (phosphoribosylaminoimidazole carboxylase, phosphoribosylaminoribosylaminoimidazole, succinocarboxamide synthetase): enables, IEA; ISS; ISO; ISO (part of 'de novo' AMP biosynthetic process) PMID:27590927; 2 more
